# visceral heterotaxy 14

Organism: Homo sapiens
Source: Alliance of Genome Resources disease annotations
Evidence codes: IAGP association of genotype and phenotype

A visceral heterotaxy that has material basis in homozygous or compound heterozygous mutation in the C1ORF127 gene on chromosome 1p36.

Associated genes (1):
- CIROZ (ciliated left-right organizer protein containing ZP-N domains): implicated, IAGP

Identifier: DOID:0061123
Synonyms: HETEROTAXY, VISCERAL, 14, AUTOSOMAL; HTX14
Parent terms: is a Visceroatrial Heterotaxy, Autosomal Recessive
